Pterygium Of Conjunctiva And Cornea
Homo sapiens, DisGeNET, all sources

UMLS: C1867441
Class: Disease or Syndrome

Score 0.1 to 0.3 (2):
- TP53 (tumor protein p53)
- VEGFA (vascular endothelial growth factor A)

Score below 0.1, mostly text-mined (167):
IRF6, TGFB1, GSTM1, CYP1A1, MDM2, MMP1, MMP9, OGG1, PTGS2, S100A9, SMN1, SMN2, PRDX2, TNF, RIPK4, CTNNB1, EGFR, ELN, CXCL8, KDR, LDLR, MMP3, PPP1R12A, PECAM1, PLAU,
MAPK1, PTEN, S100A8, TRPV1, XRCC1, MIR145, MIR200A, ACTB, AKT1, ALDH3A1, ANG, APEX1, ATRX, BCL2, CASP3, CD34, CDKN1B, CDKN2A, CGA, CHI3L1, CHRNG, CLU, CNTF, COL3A1, COL4A1,
CLDN4, CRK, MAPK14, CCN2, CTLA4, ACE, HBEGF, EGF, EPHB2, FBN1, EFEMP1, FGF2, FGFR3, FLT1, FN1, FOS, FOSB, MTOR, G6PD, XRCC6, GABPA, GHRH, GHRHR, GSTM2, GSTT1,
HIF1A, ICAM2, ICAM3, IGFBP2, IGFBP3, IL1R1, IL1RN, IL6, JUN, JUNB, JUND, KRT4, KRT12, KRT17, LOX, LOXL1, LRP1, SMAD7, MATN3, MBS1, MMP2, MMP8, MYC, NFE2L2, PRDX1,
PCNA, PCYT1A, PDGFRA, PIK3CA, PIK3CB, PIK3CD, PIK3CG, PLD1, PLK1, PLXNA2, PMAIP1, POU5F1, PSMB5, RAD51, RPE65, RYR1, S100A1, S100A6, S100A11, S100B, SAT1, CXCL12, ST3GAL3, SPARC, SPRR3,
TAFAZZIN, TCF4, ZEB1, TERT, TWIST1, UVRAG, VDR, VEGFC, VIM, CXCR4, AIMP2, SEMA7A, TP63, MBTPS1, GRAP2, IPO13, ZEB2, RAD50, FBLN5, AHSA1, PDPN, LYVE1, CKAP4, MPRIP, RNF19A,
POLDIP2, CRIM1, WWOX, LAPTM4B, TRPV3, MIR200C, MIR21, MIR215, MIR221, MIR29B1, MIR29B2, MIR429, POU5F1P3, POU5F1P4, MIR3175, CERNA3, H3P10
